autosomal dominant nonsyndromic deafness 13
Caenorhabditis elegans, Alliance of Genome Resources disease annotations

An autosomal dominant nonsyndromic deafness that is characterized by postlingual onset in the second decade of life with mid-frequency hearing loss and has material basis in mutation in the COL11A2 gene on chromosome 6p21.

Identifier: DOID:0110545
Synonyms: autosomal dominant deafness 13; AUTOSOMAL DOMINANT NONSYNDROMIC HEARING LOSS 13; DFNA13
Parent terms: is a autosomal dominant nonsyndromic deafness
Evidence codes: IEA electronic annotation

Associated genes (1):
- col-121 (Nematode cuticle collagen N-terminal domain-containing protein): implicated via orthology, IEA based on COL11A2 (Hsa)
